Gene list: SUZ12 H1-hESC hg19
Species: Homo sapiens
Database: Enrichr library ENCODE TF ChIP-seq 2015
Set type: target genes near binding peaks of a transcription factor in ChIP experiments
Resource: http://genome.ucsc.edu/ENCODE/downloads.html

Genes (2827):
FLT3, SCN9A, KDM4C, ZSCAN12, RNF186, PXK, ZNF250, DPY19L1, LOC100132774, UQCC3, KCNAB3, GATA3, SCARB2, IL12A, SUN2, NOL7, C1QL4, ATAD5, DSCAML1, ZNF621, PDF, VWA8, CD300A, LOC100128675, CGREF1,
SGO1, FOXD2, PCDH8, PACS1, GLIPR1L1, HOXB3, DYRK3, NRG1, U2AF1, ZNF326, BLZF1, ASB6, SNF8, ZC3H12C, SLC13A5, LOC388906, SRCIN1, PTGDR, LHX8, KCNJ5, RMP64, HBD, URM1, LCN10, WNT7B,
EBF1, CA13, GSX1, ZNF148, LBX1, MNX1-AS1, SERAC1, RIPK2, WDR74, DGKG, TMEM132E-DT, HHEX, MIR376A1, LIMA1, PEAR1, TBCD, CHN1, SLC2A4, MCMBP, NFIX, LINC00487, NKX2-1, RXYLT1, KLC3, MCUB,
TJP1, SLC35A1, SOWAHA, MYOF, HOTAIR, PAWR, POLE3, MIR4741, OGDHL, FKBP9, CLIC6, MDH2, PRDM8, RETREG3, SPON1, EPCIP-AS1, FLRT2, BOK-AS1, MRPL45P2, EMC10, HOXD10, ULBP2, PI4KA, CEP95, CDC25A,
KANSL3, GPATCH4, ARAP2, CXCL16, PRDM12, FEZF2, HMG20A, GGA1, SLC25A48, MIR1913, HR, BLOC1S5-TXNDC5, GPALPP1, EBP, SPOCK3, NEGR1, ABHD10, LOC100134229, CELF4, PDE4B, KPNA3, TLX3, PTGER4, RGS19, KYAT3,
PUSL1, MIR9-2HG, FAM163A, NMRK1, AJAP1, ALG5, HIPK1, RAX, CTU2, NEIL3, HOXC4, MND1, DYNLT1, HOXC11, CHRDL2, HOXC13, ORMDL1, RBM20, NCK1, MEOX2, NDFIP1, PAX1, NAT16, KLHL42, KRT9,
POLR2H, ERCC1, DELE1, EIF3J, DNAJC28, MAP3K5, SLC25A33, KGD4, BICC1, PTER, CRLF3, FOXI2, ZNF460, VMP1, TSG101, ACOT13, LOC440925, ACTR10, MADD, FIGLA, LOC100192378, STYXL1, GOT2, GNG3, VPS13B,
SLC30A6, LOC728323, C6orf132, TMEM242, ZNF593, AHCY, ARF3, ADGRV1, LOC100505483, ARFGAP3, GALE, FRG1BP, KCNQ5, DDX19B, EXOC7, GIN1, SNTB1, SIGLEC5, TESC, CYP26A1, LOC100506394, DBX1, MFAP3L, C2orf42, IFT46,
PUF60, IRAK3, LOC100131208, KIAA0040, INSRR, PTHLH, ERICH6B, LOC100240735, PTPMT1, IMP4, TNFRSF10A-DT, L3HYPDH, TDRD10, VSIG2, OTX2, GSDMD, BPHL, LRRN4, TMEM18, DCP1B, LOC100335030, ARHGAP6, POLD1, BNC2, ERLIN1,
NAA15, MIR4520-1, SEC31A, STK3, DYNC2H1, KIF2C, PDCD11, SLC18A3, DDHD2, PRDM16, KCTD11, IRX4, DRC3, SERPINA12, TBX4, KIAA1586, SSBP2, BAMBI, DOCK8, MT1A, CZIB, PPIL2, ZNF438, WDR4, SLC6A11,
AGK, COL19A1, ZNF575, EPC1, SCARNA2, SDC1, COMP, WNT7A, MCCC1, SAMD11, POPDC1-AS1, MDS2, SHC1, ZNF215, BARX2, RBMXL1, TNFRSF10A, SIX3, HPD, KLF13, LOC154860, NIPBL, PERP, SOX17, DCAF1,
PLA2G7, CYP1B1, CCNA1, RBBP4, NELFCD, CIAO1, LRATD1, ABTB3, RP2, TMOD1, NMNAT2, SLC4A2, GRM6, HES2, OSBPL1A, MCOLN3, ATXN2, DDX19A, GPX7, FAM162A, BACC1, VPS26A, C1orf56, FBXL14, FGD3,
ZNF544, DDX21, DARS1, HOXA5, MTFR2, ALG3, FARP1, EIPR1, SLC46A2, WIPF1, EOMES, POFUT1, RAI14, CRTC1, SAMD4A, LMNB1, RAD23B, NUBP1, LOC643770, KRT7, EDC4, SLC6A7, RUNDC3B, NDUFB2, FBXL8,
CCNB2, ARL5B, INTS4, RASD1, BTBD10, TRADD, LGR5, NGLY1, POLA2, PTGR2, CRYBB2P1, TNRC18, ZNF542P, GDF7, AVP, ANKS6, PEX39, NTRK2, GBA1, FANCG, EYA4, PEBP1, THNSL1, LHFPL3, PAPOLA,
SPCS3, CCDC122, NRF1, VPS51, BNC1, ARL3, MANSC1, RNF212, GDAP1L1, NHS, POM121, FRMPD4, CNOT4, OGFOD1, RNF130, SAMM50, VSTM2A, TMEM120B, KCNF1, DNAJC6, MRPL3, TBR1, TCP11L1, UGP2, TSPAN15,
WASF1, BATF3, GGCT, LOC283143, FCMR, DSTN, IDUA, TCEAL9, BMI1, DCC, QTRT1, TRAPPC8, NAPEPLD, SLC71A1, MTMR7, NT5C3A, KISS1, SLC35F1, OTOP1, SLC38A6, TMEM132E, KHDRBS2, ACP2, LINC01816, LYPLA1,
BMP6, MIR4322, RING1, LGI3, WT1-AS, TIFA, LOC284395, VWC2, CEP192, TBX20, GNB5, STKLD1, LOC285548, TUBGCP3, LOC100288432, LCLAT1, SKIL, POLR1E, VWA5B2, LOC641518, PI4K2A, GYS1, TMEM175, TWIST1, LOC100130148,
EIF2AK4, ZNF490, HPSE2, C17orf58, SYNCRIP, ZNF462, RPL36AL, CNTD1, UNC13B, STK24, RFC3, DNPH1, LLGL1, GON7, CXCL5, RSF1, SOX7, B4GALNT1, TAS1R3, NEK7, LOC100506746, AVPR1A, ESRP2, MPV17L, SDHAP3,
MN1, BSX, CERCAM, PREP, COX18, SFXN4, RRM1, TBX2, LOC338758, PRDM16-DT, GCC2, ZNF529, LRBA, DDX60L, PHIP, EFCC1, ASAH1, FAM111A, CCNJL, SF3A3, SIX1, FDPS, IDE, TNFSF12-TNFSF13, MTHFS,
OSBPL5, ARL8B, PRPH, PRRT3, CERKL, IL10RA, MIR204, WNK2, TUBGCP6, PDE10A, KRI1, EN1, PAX3, ZNF799, MIR4740, USP18, POLR3E, IDH3A, GPR26, ARF5, WDR27, SATB2, LRRC36, ADGRG6, SLFN12L,
THBS4, NOP2, NDUFB6, GTPBP10, SYNM, TCF24, LOC100652739, CCSAP, CYB5A, COL12A1, LOC100190940, PCDH19, OR2Z1, JUNB, ANKRD33B, IL1RAPL2, GPR150, BARHL1, NRROS, MIR4645, MRPS25, GCLC, MIR3689C, SP5, PABPC4,
SACK1B, EIF4H, ACAD10, POU4F2, KCNV1, SUCLG1, TRIM7, PWP1, ELOVL7, RBM47, PRMT2IP, FLT1, ZNF703, ERI1, NME6, RHBDD1, ZACN, ZNF263, ZNF527, FAM114A2, EN2, AGO3, KISS1R, LOC100132891, HARS2,
MCEE, FGF5, LINC01547, CATSPERZ, GDPGP1, TMCC3, HNRNPA1L2, WT1, SIM2, NKX6-1, VSIG10, SERINC3, ZNF160, THRB, SLC30A10, KLHL35, PTPDC1, POT1, SRP68, MIR503, GPR52, ZDHHC24, SOD1, NPTX2, EI24,
AGL, HDAC9, ASXL3, PTAR1, LOC100506421, PHB2, COQ10A, PAFAH1B2, KAT7, EMX1, AFTPH, EXOC2, PHOX2B, MRPL45, BTF3, SNAPC2, GLOD4, ZNF500, NUP58, TDRD3, DNAJC2, KCNA1, PUS7, TUT1, KANK4,
RSPO3, CPNE7, SVOP, ITPR2, GALNTL6, LMX1B, ELMOD1, SLC6A15, ITGA6, DLX5, RPA2, SPPL2B, CNPPD1, RAB20, MAST4, RPS24, FOXF2, ALAD, ZNF570, RCAN3, SLC25A4, FITM2, APOC4, SLCO2A1, FOXL2,
EPHX4, WNT10B, FZD10, MESP1, FAM47E, PPP1R3E, C11orf91, DOK6, RSBN1, TRAPPC2, MARCHF8, RASSF1, PRLH, RPPH1, PNPT1, PHF2, CD99P1, LRIG2, CLINT1, HOXD8, ZIC1, MAPK8IP1, ADAM1A, PCCA, ZSCAN22,
AHNAK2, HOXC12, VDAC1, NBPF3, DIMT1, EFHC1, GUCY1A1, HPS6, GLRB, YWHAZ, ROBO3, OTX2-AS1, ALKBH2, PRRT4, SLC66A1LP, STARD7, NDUFA12, CRELD1, SLC16A1, IQGAP2, CKAP5, NKX3-2, DDX11, CPNE8, LDLR,
SAMD5, ST7-AS1, BHLHE23, CCN3, PTPN18, GATA6, UEVLD, CEBPA, FLJ12825, ANO8, TRIM44, LOC644246, PRRX1, EPRS1, MMACHC, IL10RB, FAM133B, UGDH, AKAP9, MCM2, LOC100507246, LOC100287042, GNL3, SOX2, MZT1,
TMEM131, SLX4IP, PLPP1, IARS1, MRPL34, KCTD14, ABHD3, LOC339290, TBX5, SERHL2, GARIN5A, RFX4, ZNF860, CAPN7, WSCD1, MT1DP, ZNF589, MRPS35, AFAP1L2, LINC00261, HNRNPH1, SMAD6, GCGR, PAX9, TPK1,
BRAP, SIRT4, COL8A1, MT1M, SLC30A3, DCAF17, FADD, LOC652276, LOC283922, NT5M, ZFHX4, GRM8, SNX11, NPR3, LUC7L3, SLITRK2, KIF21A, PITX1, HOXC6, ERCC5, SPTLC2, PLBD1, PTH2, RSPO1, HRC,
HPS3, VKORC1, RALYL, RBM7, TMEFF2, WDR45B, C1orf159, PEAK1, EGR3, ARHGAP42, CHST9, ADGRL4, MYO19, PVALEF, EMG1, GSX2, LOC648987, HOXD4, DDX55, ADRB1, ATXN7L3, MIR4441, KCNK5, NACA, SLC35B3,
PPAT, LOC100506083, PYCR3, EVX1, IQCC, NEUROG2, PFDN4, SCRN3, ZFP64, RAB26, PXMP4, RPL15, LSM5, GGACT, NLE1, HOXD11, E2F6, FHIP1B, GRIN3B, SLC30A7, UTP11, TMEM176A, METTL5, DDN, NUS1,
ASH2L, TAF1C, ISL1, ANKS1B, MIR574, SH3RF3, NCAPD2, IRF2, SKAP2, SHOX2, COX20, PALS1, WIF1, HOXA11-AS, MIR663B, CRYBA2, CNIH3, C11orf96, FKBP7, ERCC6L2-AS1, LINC00273, MADCAM1, NTF3, DDX12P, SLC35G1,
GATA4, FBXO4, CARMIL1, EPSTI1, ARHGDIG, PUS1, OLIG1, MPPED2, KCND3, SOX14, LOC284276, USH1G, KLF12, RAB33A, MAP3K8, CALN1, MED21, LAMA2, ECEL1P2, BEX1, DCHS2, ZNF740, PDCD2, LOC100507589, MIR4461,
THSD1P1, VPS53, CDC50A, LOC100286938, TIAM1, NPM1, FANCM, PLPPR2, UBE2E3, GALNT18, VSX2, NTN1, FGF17, DMRT3, CYP26C1, CTH, FGF9, ZNF420, TBC1D1, FZD2, UBE2A, GLT1D1, FOXE3, ZSCAN9, HEMK2,
DAB1, MIR4792, UBAP2L, C1orf53, ANO1, ZNF22-AS1, RUVBL2, UAP1L1, RSPO2, LINC00473, FLNC, UBE2N, MON2, AADAT, DYRK2, PAIP1, VGLL2, CCNP, ARHGAP18, ASXL1, RNMT, CIB2, FOXQ1, ZC3HAV1L, BNIP3L,
SPG11, SCML2, ANAPC1, MTCL3, LINC02914, ME1, C18orf32, FCHSD2, STXBP6, MT2A, NPTX1, HAR1B, LTBP2, MRPS26, JMY, TNFSF12, LBX2, MAOA, ESX1, LOC146513, LOC400604, CARS2, SLC25A32, PGR, NR5A1,
AP2A2, PIGZ, PTCH2, RPS6, FOXP2, TESMIN, TYSND1, EME2, KIF18B, FASTKD1, GEMIN8, STX16, TBX15, LOC402160, ADRA1D, GPR63, AUTS2, ACYP1, BLVRB, POM121L2, PRR35, HNRNPUL2, VPS4B, ATP1A3, BMP3,
KIT, CHRND, DPYSL3, ENTPD8, ZNF142, UBP1, MROH8, ANKRD26, SRSF4, MIR193A, TYK2, ATRN, TAF13, PRPF39, PREX2, VWA1, LOC255480, C9orf43, PRP4K, MIR4754, CCDC106, ADRB3, SORCS3, EYA3, CTCF,
USP37, NOG, GNPDA1, NINJ1, DAP, PPP1CB, LOC100616668, RPRD1A, MRPL52, MTMR9, OR2AG1, RPP40, MEF2D, HLX, APLF, PRMT8, KIAA0825, TMEM233, GP5, GATA2, PRSS8, PSD, TDG, RAVER2, TMEM272,
MRS2, OSBPL7, RCAN3AS, NR2E1, DUSP9, WDR45, BEAN1, FAHD2A, LOC729178, LOXL2, LOC100130238, GLIS3, KCNH3, FEZF1, B4GALT1, SERTAD1, MIR3663, EPHB3, WNT3A, ENOPH1, COXFA4L3, NDUFB10, FUT9, LOC100506804, LMNA,
MRPL27, MAST2, TRHDE, EGR4, LOC100507495, TMEM123, APBB3, CALM1, RIC3, ISL2, RGS7, ECEL1, TRIOBP, ANKRD27, SPEF2, NOLC1, PPIH, HMX1, TPPP3, ENOSF1, TTC28, SMG9, GCAT, MKX, NXPH4,
GRP, ASPHD1, ADGRA2, LOC113230, MIR10B, SSRP1, GFI1, EFNA1, TMEM39B, SLC6A3, P2RY1, TMEM97, SHLD2, CHD1L, RASL10A, STRADB, ITGA1, HNRNPUL1, C4orf33, PPP2R5A, RPS27L, PAX2, CXADR, RNF157, OLIG2,
TM2D3, NCOR1, MIR10A, DLL3, MPHOSPH6, ZDHHC17, HDDC3, PPP1R9A, SPOCK2, ECD, MBLAC2, INHBB, CEP55, DPF3, ZBTB16, LOC283731, SP7, FMNL3, YIPF3, PRDM6, TMEM87B, RAET1G, LOC644554, FERD3L, KNOP1,
DLEU7, NFIC, SKOR1, MT1E, GP1BB, CHTF8, ALDH3A2, NAMPT, ADAM22, TOB2, ZNF503, EXD2, TUT7, GTF2H5, HUS1, EWSR1, SELENOH, COA3, PJVK, YIF1A, MSRA, SAP30L, FLI1, PGM2, PTGER2,
HBA1, WDR33, CMC1, NR2F1-AS1, LINC00526, STX16-NPEPL1, LOC100270746, POPDC1, LDLRAD4, CCNT1, SCTR, TFAP2E, RRM2, CCDC140, ECE2, TLX2, CNBP, NPFFR1, TBXT, HILPDA, MIS18BP1, C17orf100, RAP2B, CIBAR1-DT, PHLDA2,
PRKAB2, ARPC2, KLF4, PHTF2, RNF43, FOXE1, UTP14A, ZNF135, EVX2, CPPED1, ST6GALNAC2, PCDH7, MNX1, MRPS24, ZNF677, PPRC1, SGSM3, MFAP3, TOMM20L, UBE2E1, TRAF3, SLC10A7, FOXB2, HDAC7, DNAJC10,
BBOF1, LOC100505964, PRKCH, MIPOL1, ZNF813, INSM2, DOT1L, ZNF432, GAMT, SLC35D3, MIR3180-4, SRSF7, UTP25, ESRP1, SRRM1, THBD, CAMKV, IRX5, RPL22L1, PLA2R1, SOX21, CDK6, AMFR, SLC12A2, PFKFB3,
H6PD, FLJ32063, C11orf87, CDK5RAP1, GREM1, FAM171B, C8orf82, CHGB, ARFGEF3, TMEM117, TUBG1, CCDC61, PUS7L, HOXB9, SMIM15, HAS1, PPFIA1, HARBI1, TRMT5, PRDM15, GALNT12, NME1, IGFBP3, IYD, MRPL30,
MKKS, PSMG2, HRK, RASGEF1A, FOXD4, LHX2, SMIM13, RNFT1, LARP1B, ZNF346, CTDSP1, TAL1, LOC401022, NKAP, ZC3H15, HEATR1, PLS1, CBX8, CAGE1, LINC02716, SNX10, DSCC1, LPAR3, ANAPC10, IKBIP,
HS3ST6, SNX14, LOC100287216, DCAF11, MSH6, UBC, FREM3, CADM3, C21orf91, PABPC1L, TSSK3, INO80B-WBP1, WASL, ABCF2, RASGRF1, GLDC, TSHR, GSC2, OCA2, CCDC126, LOC100499467, OTX1, HOXD1, SLC27A6, PCDHB1,
TUT4, FGF3, OPRM1, PLEKHF2, FBL, PARK7, CERS2, TFAP2D, NKX6-2, LINC02875, NWD2, PARL, DLL1, RASGEF1B, CAPN1, FADS1, TMEM106A, LOC100506660, VSTM2B, SCLT1, THEM6, CD320, LBX1-AS1, FLT4, LOC442421,
FEV, PTPN14, KIRREL3-AS3, SLTM, PCDH17, LRRC27, RGCC, C1QL1, PAICS, CLMP, DLX6, CDKN2A, ALOX15, NPPC, FLJ36000, SHQ1, DSC3, FAM3B, LHX6, TOMM5, PEAK3, CALB1, KPNB1, ARRDC4, ONECUT3,
USP10, MAFA, SAP30L-AS1, VSNL1, TAFA2, EIF3D, RERE, PCBP1-AS1, SYNGR1, MIR9-3, TNFSF9, MIR615, EHD1, HOXA4, GXYLT1, FRMD8, TRMT61B, DTX3L, KCNH8, NCBP2, HAUS3, COL2A1, LGALS8-AS1, FLVCR1, ADPRH,
TWIST2, MINK1, ZFP30, RNF214, NKX2-4, FZD3, NME1-NME2, SNTB2, MIR4323, INTS5, CDC42, MAPK6, PTRH2, CIAPIN1, SRSF1, FZD1, PIM3, COL27A1, PDS5A, SLC25A22, OTULIN, NEXN, SNHG12, LMBRD2, C3orf80,
KCNS2, APPL2, C22orf23, FASN, LOC285547, HSPA14, RAB4A, HPVC1, WDHD1, FAM120AOS, RPAP2, PRKAR1B, PREX1, NEUROD1, LOC283392, ANKRD19P, RP1L1, GRIA1, MANEAL, FAN1, HCFC2, PKMYT1, CCDC6, COL11A1, SULF2,
OXSR1, RASSF10, SHISA3, LOC100507240, SV2C, FAM149B1, CITED1, SNX32, TMED2, DKK2, LINC00471, KIRREL3, MED12L, MINAR1, ARHGAP10, NKIRAS2, TRAM1, CACNA2D1, FOXG1, THAP9, HSF4, TBX3, TRANK1, H2AC25, CKB,
CTSB, EFNB3, TJAP1, FAM168A, POU3F2, TUBA1B, MDK, GCNT2, ALX1, TRH, GON4L, PSAT1, GLRA1, MVD, TMEM255B, VAV2, MLLT11, OXLD1, NRGN, CDK5R2, LRRC3B, TRMT6, HOXB2, GAD1, DAB2,
EBF3, CPLANE1, LOC100505894, WDR31, SDC2, FAM216A, THOC6, CACUL1, ARHGAP31, CD5, DUSP5P1, EXD1, FABP5P3, HOTTIP, CALCOCO2, TBC1D3F, FUCA1, RAD52, SRCAP, USP45, BEND6, THAP2, NPB, GSC, HSPBAP1,
IRAK4, CCDC163, UBE2QL1, STAU2, LAYN, SNX31, GPR68, PAX5, KAZALD1, MCOLN2, KLRG2, ERBIN, MGLL, DCK, REEP4, LOC100506012, SFXN2, BIN1, LEPROTL1, NFATC2IP, MIR409, SCGB1C1, GRIN1, ABCA1, CSTB,
MIR4757, ADSS2, AP3B1, SARM1, MIR132, SCN4B, RTN4RL1, MSX2, MPST, KRT85, LRRK1, TBXA2R, ZFAT, PITX2, CSNK1G1, OSR1, TICAM1, SPATS2, NOL9, ZNF581, ADCY8, TBC1D3, C3orf70, SLC35C1, PFAS,
NDUFAF7, GGTA1P, LRRC59, SLC10A4, TM2D1, PTH2R, HLCS, KIF26B, TBX18, SCAMP3, LOC100507392, SKP2, H3C6, MAPK1, FOXB1, LOC404266, PARD3, CYP7B1, HOXD9, CLIP4, UQCRC2, FBLN7, SDHA, TMEM161B, SMCHD1,
HAND2, NELL1, SSBP1, PARP1, BLTP3A, POMC, TRPA1, SPIRE2, PLPP6, EEF1A1, POLD2, ETNK1, ZNF365, KCNK4, MISO1, MRE11, SLC25A19, TBL1Y, TBC1D30, TBC1D5, LVRN, GPRC5B, CBX4, CEP83, GPAT4,
PRPF18, NT5C1A, ITPRID2, ABHD18, HBM, TMSB10, ISLR2, UQCC2, UBOX5, RSU1, XYLB, MITD1, FAT4, LOC645206, MRM3, NAPRT, PDLIM5, TTC27, WFDC2, LONRF3, CES2, BRME1, DLGAP5, TRIP4, COL4A4,
KLF3, NIF3L1, TMEM176B, CSF1, RSRC1, FMN2, FLJ32224, MTERF4, RNASEH2A, MT1G, KDELR2, PTPRD, DACT1, OFD1, H3C2, TNFSF14, HAND2-AS1, MIF4GD, LOC653486, CYRIB, ANP32B, ZNF503-AS2, TMEM126A, EXOSC5, MIR4634,
ONECUT2, SGF29, DRG1, SIDT1, TRAPPC3L, DNAJC7, VDAC3, LRWD1, SRP54, NTAQ1, CADPS, PDX1, MIR219A2, AK2, LATS2, VCL, LINC00092, PLK5, RAB33B, VAX2, RTL8C, DUOXA1, DLEU2, CEBPZ, BAHCC1,
TFAP2B, CTXN2, ARHGAP20, IFT56, LOC728066, ZBTB48, ACSL1, MTNR1A, MLNR, GTPBP4, MIOS, LOC285084, ZNF382, LOC731223, MIR34B, LOC374443, PLOD1, COMMD8, KLHL7, INO80B, NR2F1, TMEM164, SUGT1, FECH, C10orf53,
SETMAR, TRIM59, ECI1, TMEM243, FRG2C, MT1L, SIX6, RBBP8, POU4F3, MATCAP1, GHSR, SPMAP1, CRABP2, LOC728012, ASMT, GRM7, MYL12B, HERC5, SHE, SMAD7, LHFPL6, TENT4B, FOXF1, AMZ2, SLC35F2,
HAR1A, PDE1B, SERP1, AHNAK, SIM1, CST11, ANAPC13, LRRC42, FOXC1, HELT, GABRA2, COPS7B, SLC30A4, PLEKHA8, ZNF224, PCNX4, LOC344595, MCIDAS, CDH10, SEC63, NR0B1, CHD5, CC2D1A, UTP3, PAX7,
RBM4B, MARK2, CDKN2A-AS1, MTHFD2L, NME4, COL4A3, BIRC5, RFPL2, MIR3177, PPP1R3G, ANKRD63, ATRNL1, UBE2H, CBLN1, SMG7, ANXA5, EMX2OS, MAP4K5, ADCK1, DNAH11, ZNF655, RAB42, EID2, NKX2-5, RACGAP1,
HOXC9, LINC02381, AARD, MLLT3, F2R, RNF34, C1RL-AS1, TRIM24, PTGR1, NKIRAS1, ADAM12, LOC153684, NOTCH1, DCAF16, JKAMP, COCH, CARD10, CATSPER4, CHST10, SQLE, GDF6, LOC151534, MRPL20, BTN3A3, LOC100130950,
ICOSLG, DISP3, LOC100289561, FAM184B, ARHGEF2, SPHK1, PYGO2, ESCO2, RBM39, SERTAD2, CNTFR, MSX1, SYT1, HDAC2, HOXB6, LYSMD1, IRX3, LTK, RANBP17, ARPC5, SCO2, ACOX1, NPNT, SGPP1, ALX4,
LZTR1, ABCD3, FLJ45983, DHRS12, COL15A1, TFAP2A, MIPEP, IL17D, CPAP, DUOX1, APOC1, TSC22D4, AIRE, SAFB2, PGM1, LOC389332, ZNF513, HOXC10, MDGA1, EPOP, COA4, GNAI1, ADARB2, SS18, EIF2A,
COL9A2, GALR2, CHAT, LHX4, UFM1, LOC144486, SOX18, HOXD13, PTPN3, RBM43, LINC00954, RSL1D1, RPS10, RNASET2, TRIB1, TMEM63C, UTP4, GABRG3, RNH1, GUK1, ATAD1, RBPMS, RNF220, TBCA, TTYH1,
ZNF169, SLIT2, KCNB2, LRP2, GPN2, KCNK10, MEIS1, ZNF442, PGM5-AS1, ZFYVE28, APOM, CDC27, PTPRU, PIP5K1B, MARCHF6, PLXNC1, FKBP1A-SDCBP2, ADAM19, ZNF33A, TSPAN5, VASH1, NPHS2, DEFB118, HMGN3, BCKDK,
C7orf25, RUBCN, LSM7, NKX2-8, SOX1, BLOC1S5, CHRM2, CNTN5, ELOF1, MTDH, MMAA, EARS2, ALDH1A2, CACNA1B, DMTN, LOC100130581, HOXA13, MIR375, CYP4V2, ZNF554, LOC100505826, FZD10-AS1, BARX1, ALX3, LAMP5,
LOC100288778, TRMT1, RTN1, KAT2B, ELL2, WDPCP, APBB2, SLC9A8, COMMD3-BMI1, SUGT1P3, ARRDC2, MT1H, C15orf40, NXPH1, RALGPS2, SERTAD3, ACO1, EXD3, MIR4273, EBF2, SVEP1, LYPLAL1, FLJ44511, CNOT10, SRPK1,
CRHBP, PRDX5, CXCL3, NEO1, ENTPD5, GRID1, GBX1, FOXA2, PHF23, COMTD1, DIO3, SH3BGRL2, MAP2K1, BCDIN3D, TRIM5, ACTA1, XYLT2, ABCB10, ENDOG, ADRA1A, MAP2K7, TTK, ESF1, APOC4-APOC2, ACCS,
PRICKLE1, TCTA, DLX4, LOC641298, ZNF614, SRRT, HOXB4, CMPK2, ZMYND15, ZMYND12, LOC401397, GLMN, PRDM13, P4HTM, FBXW8, U2AF2, LRRC8B, SLC6A5, MEIS3, LRRC71, ABHD17B, MEIS2, ARMC9, ASGR2, SDHB,
CYB561D2, IRF4, NKTR, ZC3H18, TRAPPC11, ILDR1, SLC25A40, DNAJC16, CDKN2B-AS1, PACSIN2, CSMD3, CAMK1D, EEF1AKMT1, SYCE2, LOC728743, TTLL11, LOC100630923, DLL4, CDC37L1, AMIGO1, CBX7, RAB19, CYP11B1, ONECUT1, CCDC8,
N4BP3, CDX2, SOS1, KL, LOC100505783, MRPS34, PRSS35, RAPGEF6, DMRT1, ATP12A, ZSWIM6, OR6A2, CYREN, KCNK9, UBE2D2, ABCA15P, SPATA18, DUOXA2, TMEM150A, SDK2, UHRF2, NDUFAF4, NR4A3, MAB21L1, MFSD6,
DYNLT2, EPHB6, SNAI3, CYP26B1, MEPCE, P3H4, DDIT4, RNF126, PAX8, MIR4520-2, LOC643723, VGLL3, TCEA1, CSF2RA, ESRRG, OXSM, ICE2, CHST6, HOXA11, ESD, BKGD, LOC646762, TMEM263, CCDC97, CASKIN2,
LOC254559, HAX1, CMAS, TICAM2, LMBR1L, CAMK4, CIAO2B, CALM2, HOTAIRM1, SCRT1, LOC152217, CFL1P1, LNX2, FOXD4L1, NAT10, ZFP62, SLC4A4, HOXB13, SLC26A10P, PPM1M, MSH2, MIR2682, ANXA11, DIS3L2, RPS19,
ZFR, PROSER2, HAND1, BMP8A, EMX2, WNT6, UIMC1, NEUROG1, ADCYAP1, C2CD2, CALCA, SLITRK5, EPAS1, SLC27A1, WBP4, ENO4, LOC730091, MIR124-3, LOC100130992, POLR2G, SLC6A1, PSMD12, COXFA4L2, SHISA8, GFPT1,
ZIC2, RHBDL3, L3MBTL1, TOP2B, DLX1, MSC, CEP19, BHLHE22, CPLX1, RPL5, LEF1, NR4A2, HMX3, CRKL, POFUT3, FKBP1A, GAB4, MAD1L1, EIF2D, TAC1, WLS, PIGT, P3H3, TNS2, CEMIP,
ZNF843, LOC100130275, CHAMP1, ITPKA, PMAIP1, VAT1, RNF6, DNAAF9, STMN3, RIN3, PHYHIPL, KIF7, NOP14, REL, CLEC14A, PIGY, NKX2-3, ZNF410, TRIT1, ABCA17P, STK32B, PGAM5, LHX1, BARHL2, COQ9,
SLC9A2, ZNF772, BMF, FAM149A, LOC401074, POLR2F, DLX2, ZFPM2, ZNF563, ADAMTS16, SGPP2, RUSC1-AS1, NCR3LG1, NPBWR1, PLCXD2, LOC285626, GBX2, ZNF564, SCNN1B, DGLUCY, FOXN3, ALDH5A1, LHX5, SP9, LINC00304,
GPR101, FST, C1QTNF6, TBX1, WNT11, NRN1, COP1, PLIN2, BCS1L, ARHGAP33, LOC147670, MIR31HG, ABRACL, LOC440461, CDPF1, PAK6-AS1, PKDREJ, DRAM2, RARG, PAX6-AS1, PCDH10, CLEC2L, DACH2, DPP6, CCDC127,
POLR3K, ASCL1, RYBP, FGGY, TSEN15, CSAD, FOXL1, CCDC77, KIAA1217, LOC441177, LOC100128071, NRG2, DHRS13, CLVS2, ABHD13, LOC375190, YPEL2, OSR2, ATL3, PXMP2, CACTIN-AS1, UBFD1, NDUFAF5, ZFAND3, KDM5B,
DHCR7, EDEM1, SOCS4, PRDX4, ZNF337, LIPT1, LOC100288974, THOC2, SMC5, CCDC171, SLC16A10, RPS14, SIX2, TIPARP, STOML2, ZNF785, KLHDC1, ST7-OT4, DOK5, TET1, DYNLL1, CREG2, FLJ45079, ACTR2, CUL9,
NPHP1, PGM5, PLCB4, ERLIN2, MAP3K1, IGFBP7, SLC16A13, RIOK1, SNU13, KCNJ5-AS1, C1QL2, RNF144B, RUSC2, STC2, HOXB7, USP39, OTOP3, LAMP1, HMGA1, MT1JP, NEUROG3, LOC284023, ACLY, ESAM, ALG1,
CDC42SE1, HIC1, PSRC1, C1QTNF1, LOC100129196, MIR1247, ARFIP1, CRIP2, KIF1A, MIR4734, HOXC5, RCSD1, ZNF292, LRRTM1, PRAC2, MAMLD1, ZNF33B, GDNF, PRDX2, MANBA, WNT1, TMTC2, NFXL1, CDC42SE2, PLEKHG1,
SIX4, LCN1, VAX1, PLXND1, SLC30A2, PPFIBP1, HTATSF1, SMIM12, LOC401463, MTFP1, MAK16, NUDC, CALML5, MICAL1, ESCO1, LOC80054, ANXA2R, SLC26A4, EOLA2, EIF3M, SLC20A1, PGM5P2, LURAP1, LINC01551, ID1,
GNB1L, MOGAT1, APOO, ARID3A, NSA2, LOC100130855, MIR598, DUOX2, KLHL22, TSLIG3A, SCNM1, CPXM1, GEMIN4, FARSA, UNCX, PPP1R14C, ZNF667, HOXD3, TIPARP-AS1, PRICKLE3, RGS9BP, CHCHD3, MIR129-2, EEF1A2, CIRSR,
GFM2, PIGX, ULBP1, MALSU1, LMX1A, CDC20B, NKX2-2, AHI1-DT, LOC286002, CYB561D1, POU3F3, KLHL38, FAM81A, CCDC83, SYTL4, LOC643923, SFTA3, G3BP1, MTARC2, ATRAID, ANAPC11, MIR3131, MET, UQCR11, DPEP3,
ITGB8, UBE2Q2, FOXD1, TMEM106B, FFAR4, ADAP2, HOXA3, RNF2, DMRTA2, OAS3, BRCA2, ISOC1, WDR18, PRC1, CIDEA, OSMR, PPM1H, KDM1A, RASSF8, HOXC8, GAL3ST1, CATSPERE, RPS10-NUDT3, LOC375196, POLR2D,
ZIC4, MYBL1, LOC100288748, GRIK3, TMEM161A, CNOT2, YAF2, DUSP4, CUTA, PPP1CC, CST3, N4BP2L1, USPL1, ZDHHC23, KLHL29, MTERF2, ARX, HTRA1, KCNQ1DN, KLHL27, MAFB, SHOX, STAT1, MTRNR2L1, BSG,
TCEANC, LGMN, NAA16, FOXL2NB, MIR137, ZNF583, ZNF234, MIR196A2, SORCS1, ZNF136, MAP2, TBX21, STK4, SHH, MIR219B, PHLDB1, IGF2BP2, ENO1-AS1, ATOH8, PPP1R1B, BCRP2, SPIRE1, DPY19L2P4, ACTN1, SLC25A30,
LOC100289495, COL24A1, COA6, SGK3, OTP, HTRA4, ATOH1, DTD1, CHIC2, PSMA4, SECTM1, UBXN4, GAD2, GRM2, ARID3C, REPIN1, NCAPG, ATP5PD, PLPBP, TMED3, NRK, EFNA3, PNKP, FRY, BCL2L11,
ZNF252P, FAM162B, SSTR1, CXorf58, PPP1R42, NECAP1, TMEM70, POU4F1, AFG2A, DNAJC5, CASC15, DUSP3, DNAJC22, ATP5F1E, AP1S3, FH, ABCG2, DDX39B, HMX2, SPTBN4, AGA, LOC400550, CFAP298, DHDDS, COMMD3,
HOXA6, RAI1, COTL1, OTOP2, MGAT2, GMPPA, ANO5, HHIPL1, FOXC2, LOC100190939, LRR1, HOXA10-HOXA9, ALDH1A3, KLHL21, TAMM41, DLGAP1, CBLN4, WDR90, EIF4A3, AP4B1, ADAMTS20, ENTPD7, GCM2, GRIN2C, ZBTB26,
MIR2277, LOC645212, PHOX2A, PADI2, SLC29A2, MIR1469, FANCL, TAS1R2, TNKS2, CNPY1, MIR196B, SLFN13, IGF2-AS, MMEL1, UGCG, GNG5, GNB1, CCNO, NUBP2, NFATC1, BMP4, TRA2B, MFSD12, MED15, CH25H,
ZNF75A, MIR196A1, FDX1, NUDT9, MIR4672, SLC25A29, DXO, DSC2, ARHGAP36, NOTCH2NLA, SUPT6H, ITSN1, ST6GAL1, BEND3, TLX1, CYP24A1, MACROD2, MYO6, MIR9-2, NGB, HOXB8, NANP, KLF14, PSMA5, ZNF623,
LOC442497, CST6, SNHG32, TRAP1, PARD6B, FGFR4, GOLIM4, DYNLRB2, RLIG1, TTC33, CHRD, ZNF710, MTMR6, NPM2, NUFIP1, IL1RAP, MAPT, CRLF1, PLD3, HOXD12, VCPIP1, ADARB2-AS1, CYP27B1, COA1, TMEM205,
CASKIN1, NDEL1, CCDC117, GRIK2, SLC1A4, SHISAL2A, PDZRN4, FANCA, FSD1, KXD1, HRH3, PLEKHA3, EBF4, SDF2, SLC15A3, SLC32A1, DMAC2, RASGRF2, LOC100130417, ZDHHC22, ZNF620, ZNF781, CASP6, MIR9-1, STEAP2,
DLX3, ZKSCAN7, MAP7D2, GALR1, TMEM35B, WNK4, HNRNPUL2-BSCL2, SLC16A3, SIVA1, NOTUM, GABBR2, TTPA, GAK, SLC7A6, ZNF786, FAM47E-STBD1, RRAD, RIMKLB, HOXA2, INSYN1, WHAMMP3, SLC45A2, CKAP2L, GALNT9, OR2T1,
HOXA10, RARRES1, NKX2-6, CNTROB, HNF1B, GATA5, MSANTD3, IL4I1, MMGT1, HOXA9, LOC63930, LINC00115, CAMLG, CSMD1, LOC100133311, TBXAS1, IHH, PTF1A, LHX9, GUCY2D, SOX12, CCT8, OCIAD1, FRMPD1, WNT2,
LOC100506783, IRX1, ACAP3, FANCC, IGSF9B, HARS1, NF2, LOC100130386, AGTPBP1, POLA1, SLC25A24, MRC2, CHMP2A, EME1, AP3D1, PAX6, LOC100128977, BMPR1B, FAM43A, ESR2, FGF4, AHI1, ARMH3, NR2C1, ORC5,
PCYOX1, LOC100128881, MIR4521, SLFN11, MAL2, TMCO6, NRIP3, RINT1, NUDT6, CCDC138, GFPT2, SLC25A39, BHLHE41, FASTKD5, FOXD2-AS1, NEUROD2, FAM76B, PDIA4, SSPN, XPA, EVA1C, LINC00475, PABIR2, TRIM36, TRIM67,
HOXA1, MYORG, KIF14, CLK1, C1orf35, STARD10, CDKN2C, PTCHD1, ALKBH4, LIG4, ZNF252P-AS1, WAC, GNPDA2, DGAT1, MYO18A, ATXN3, HOXB5, ZFYVE26, SPATA20, PAXBP1, TMEM147, CBS, PTGR3, ULBP3, RWDD2A,
TFB2M, SYPL1, MAP1B, POLR1C, PLXNA4, LAMA3, DHX37, LZTS3, LTAP1, HTR1B, KCND2, TCP10L3, LOC100505738, ATP5MC1, MGME1, CD7, SHISA7, ATXN10, NME7, ROCK1P1, TBC1D8B, KIF5A, MFSD1, TLCD2, ST6GALNAC6,
PIGG, STAR, CDRT4, DRC12, MYOD1, RFESD, WNT10A, LMTK3, HEATR5A, TXNL4A, SUSD1, CIMAP1A, NCCRP1, LOC283104, ENTPD3, MAP4K3, DDI2, HOXA7, ZNF770, CDC26, PDGFRA, LOC100133091, LOC645166, OLIG3, MIR3185,
ITGAV, FAM43B, ACY3, PARVA, POP5, LOC100506757, ANKFY1, VSX1, PHKA2, SLC24A4, GPR88, TLX1NB, PRPF4, IFNAR1, RPS13, RXFP3, IRX6, NBPF15, SPIN3, LOC100133612, FOXA1, NUP214, LOC100272228, IRGM, PRAC1,
ESPN, SPAG6
